# Glc2Man9GlcNAc2 oligosaccharide glucosidase activity

Organism: Xenopus tropicalis
Source: Gene Ontology annotations
Aspect: molecular function
Evidence codes: IEA electronic annotation

Catalysis of the reaction: Glc(2)Man(9)GlcNAc(2)-[protein] + H2O = GlcMan(9)GlcNAc(2)-[protein] + beta-D-glucopyranose.

Genes annotated directly (1):
- ganab (glucosidase II alpha subunit): enables, IEA

Identifier: GO:0106407
Parent terms: is a alpha-glucosidase activity
